Organism: Rattus norvegicus
Source: Rat Genome Database disease ontology annotations
Evidence codes: ISO sequence orthology

Genes annotated directly (13):
- Akap9 (A-kinase anchoring protein 9): ISO from ClinVar PMID:23861362
- Ank2 (ankyrin 2): ISO from ClinVar PMID:23861362
- Braf (B-Raf proto-oncogene, serine/threonine kinase): ISO from ClinVar PMID:25741868
- Cacna1c (calcium voltage-gated channel subunit alpha1 C): ISO from ClinVar PMID:15863612
- Cav3 (caveolin 3): ISO from ClinVar PMID:25741868
- Kcne1 (potassium voltage-gated channel subfamily E regulatory subunit 1): ISO from ClinVar PMID:15051636; ISO PMID:9445165
- Kcnh2 (potassium voltage-gated channel subfamily H member 2): ISO from ClinVar PMID:10086971; ISO from ClinVar PMID:29766885; ISO from ClinVar PMID:29925740; 7 more
- Kcnj2 (potassium inwardly-rectifying channel, subfamily J, member 2): ISO from ClinVar PMID:11371347
- Kcnq1 (potassium voltage-gated channel subfamily Q member 1): ISO from ClinVar PMID:10024302; ISO from CTD PMID:15004216; ISO PMID:9312006
- Ptpn11 (protein tyrosine phosphatase, non-receptor type 11): ISO from ClinVar PMID:14644997
- Scn5a (sodium voltage-gated channel alpha subunit 5): ISO from ClinVar PMID:10200053
- Slc2a2 (solute carrier family 2 member 2): ISO from ClinVar PMID:11810292
- Snta1 (syntrophin, alpha 1): ISO from ClinVar PMID:23861362

Disease: Romano-Ward Syndrome
A form of long QT syndrome that is without congenital deafness.
Identifier: DOID:9004730
Synonyms: RWS; Ventricular Fibrillation with Prolonged QT Interval; WRS
Parent terms: is a autosomal dominant disease; is a long QT syndrome
